microRNA set: positive regulation of microtubule depolymerization (GO:0031117)
Species: Mus musculus
Database: miEAA, GO Annotations indirect mature

microRNAs (3):
mmu-miR-1912-3p, mmu-miR-425-5p, mmu-miR-7b-5p
